microRNA set: negative regulation of cellular extravasation (GO:0002692)
Species: Mus musculus
Database: miEAA, GO Annotations indirect mature

microRNAs (7):
- mmu-miR-26a-5p
- mmu-miR-758-3p
- mmu-miR-1967
- mmu-miR-34b-5p
- mmu-miR-212-5p
- mmu-miR-24-3p
- mmu-miR-9-5p
